# Single Umbilical Artery

Organism: Rattus norvegicus
Source: Rat Genome Database disease ontology annotations
Evidence codes: ISO sequence orthology

Congenital abnormality where one, instead of the usual two, UMBILICAL ARTERY connects the fetus to the placenta.

Genes annotated directly (22):
- Mpdz (multiple PDZ domain crumbs cell polarity complex component): ISO from ClinVar PMID:16199547
- mt-Nd5 (NADH dehydrogenase 5, mitochondrial): ISO from ClinVar PMID:18977334
- Usp9x (ubiquitin specific peptidase 9, X-linked): ISO from ClinVar PMID:25741868
- Tcf20 (transcription factor 20): ISO from ClinVar PMID:25741868
- Tmem67 (transmembrane protein 67): ISO from ClinVar PMID:20232449
- Dyrk1a (dual specificity tyrosine phosphorylation regulated kinase 1A): ISO from ClinVar PMID:25741868
- Ddx3x (DEAD-box helicase 3, X-linked): ISO from ClinVar PMID:22722829
- Chd7 (chromodomain helicase DNA binding protein 7): ISO from ClinVar PMID:16763960
- Notch2 (notch receptor 2): ISO from ClinVar
- Myrf (myelin regulatory factor): ISO from ClinVar PMID:25741868
- Kmt2d (lysine methyltransferase 2D): ISO from ClinVar PMID:25741868
- Notch1 (notch receptor 1): ISO from ClinVar PMID:16025100
- Cnot1 (CCR4-NOT transcription complex, subunit 1): ISO from ClinVar PMID:25741868
- Bmp2 (bone morphogenetic protein 2): ISO from ClinVar
- Crebbp (CREB binding lysine acetyltransferase): ISO from ClinVar PMID:25741868
- Ptpn11 (protein tyrosine phosphatase, non-receptor type 11): ISO from ClinVar PMID:11992261
- Wnt4 (Wnt family member 4): ISO from ClinVar
- Cdc42 (cell division cycle 42): ISO from ClinVar PMID:25741868
- Srcap (Snf2-related CREBBP activator protein): ISO from ClinVar PMID:23621943
- Nras (NRAS proto-oncogene, GTPase): ISO from ClinVar PMID:23334668
- Brca1 (BRCA1, DNA repair associated): ISO from ClinVar PMID:11102986
- Cul9 (cullin 9): ISO from ClinVar PMID:25741868

Identifier: DOID:9008557
Synonyms: Single Umbilical Arteries; Two Vessel Cord
Parent terms: is a Vascular Malformations
